# Norovirus Hu/GII/20477/2010/VNM capsid protein VP1 (gene: VP1)

Organism: Homo sapiens
Source: Enrichr library Virus-Host PPI P-HIPSTer 2020
Set type: human proteins that interact, or are predicted to interact, with a virus or viral protein
Resource: http://phipster.org/

Genes (46):
AP2A1, APP, ARHGEF4, ATM, B2M, BAG3, BRCA1, CD8A, CTNNB1, EGFR, EP300, ERBB2, ERBB3, EZR, FLNA, FN1, FYN, GRB2, HLA-A, IGSF8, ITGA4, KIR3DS1, LILRB1, LILRB2, MSN,
NPM1, PFAS, SFN, SQSTM1, SRC, STAT1, STAT3, SUMO1, SUMO2, TARS1, TERF1, TERF2, UBC, UBD, VCAM1, YWHAB, YWHAE, YWHAG, YWHAH, YWHAQ, YWHAZ
